COV318
Homo sapiens, Harmonizome dataset CCLE Cell Line Gene CNV Profiles

cell line derived from ovary (Cancer Cell Line Encyclopedia)

Set type: cell line
Association: gene-cell line associations by copy number variation of gene across cell lines
Measurement: copy number variation by microarray

High copy number (1486):
CFP, TIMP1, SLC22A24, ZNF81, SYN1, ASH1L, SSX6P, SSX5, SSX1, UXT, ZNF157, ELK1, ZNF182, ZNF41, UXT-AS1, SLC22A10, MIR4769, ZNF630, ASH1L-AS1, SLC22A8, CXXC1P1, ARAF, SNORA11C, ZNF808, ZNF137P,
ZNF701, ZNF83, ZNF534, ZNF611, ZNF600, ZNF160, ZNF702P, ZNF415, ZNF347, ZNF816, ZNF320, ZNF665, SCGB1D1, SCGB2A1, INTS5, GANAB, C11ORF48, CSKMT, UQCC3, UBXN1, SNORA57, BSCL2, HNRNPUL2, LRRN4CL, GNG3,
INCENP, HNRNPUL2-BSCL2, TTC9C, LRRC42, GP6, RDH13, NLRP2, SLC22A6, SNHG1, CHRM1, SNORD30, SNORD31, SLC3A2, SNORD22, SNORD25, SNORD27, SNORD26, SNORD29, SNORD28, WDR74, STX5, NXF1, TMEM179B, TMEM223, TAF6L,
SCGB1D2, B3GAT3, EEF1G, ROM1, TUT1, MTA2, EML3, CLEC18B, UBA1, INE1, USP11, CDK16, RBM10, NDUFB11, ZNF578, POLR2G, FTH1, FADS3, BEST1, RAB3IL1, DAGLA, FADS2, MIR1908, TMEM258, FEN1,
MIR611, MYRF-AS1, FADS1, MYRF, PLEKHF1, SCGB1D4, ZNF816-ZNF321P, ZNF321P, LOC283922, ZNF28, ZNF468, ADGRE3, SLC22A25, CCNE1, EDN3, AHNAK, SCGB1A1, SCGB2A2, ZDHHC15, PRPH, GRIA3, ZNF831, FGD2, ZBTB3, ACOT1,
LOC100129520, PNLIP, PNLIPRP1, PNLIPRP2, SPMIP5, PNLIPRP3, KIR2DS4, HELZ2, PPDPF, FNDC11, PTK6, SRMS, EEF1A2, PATJ, CHRNA4, MIR4483, PLEKHS1, DCLRE1A, NHLRC2, CASP7, HABP2, NRAP, ENO4, XIAP, DCAF12L2,
STAG2, MIR4295, ASRGL1, CCDC172, GFRA1, NTSR1, KCNQ2, LINC00029, LINC01056, LINC00659, OGFR, MRGBP, COL9A3, DPH3P1, TCFL5, DIDO1, BHLHE23, GID8, HSPA12A, SLC17A9, UQCRFS1, MIR124-3, TCF7L2, ERVV-1, MIR4326,
ARFGAP1, FLJ16779, YTHDF1, NKAIN4, BIRC7, MIR3196, SHTN1, EMX2, VAX1, KCNK18, MIR3663, EMX2OS, SLC18A2, LOC100505835, LINC00906, TRUB1, FHIP2A, COL20A1, ZGPAT, ADRB1, AFAP1L2, THOC2, ZNF536, DCAF12L1, HAR1B,
HAR1A, MIR663B, ANKRD30BL, VTI1A, GMEB2, KIR3DL2, LOC63930, ERVV-2, STPG4, URI1, VWA2, CCDC186, MIR2110, TDRD1, PDZD8, SLCO4A1-AS1, SLCO4A1, PCDH11X, LOC100128682, ZNF420, ZNF568, SH2D1A, LIME1, SLC2A4RG, PSMA7,
SS18L1, LSM14B, MTG2, MIR133A2, MIR1-1HG, MIR1-1, CRMA, UBA2, HRH3, ARFRP1, TNFRSF6B, RTEL1-TNFRSF6B, RTEL1, STMN3, ZNF585A, ZNF585B, ZNF383, LOC284412, ABLIM1, POP4, SPACA5B, SPACA5, MIR1257, C19orf12, ZBTB46,
TUBA3D, VSTM2B, LILRP2, MAGEE2, TTC3P1, LOC284395, HEATR4, MIR4758, RBBP8NL, RPS21, CABLES2, INTS7, ATRNL1, ZNF302, HPN, FXYD3, ZNF792, SCN1B, FXYD7, FXYD1, LGI4, GRAMD1A, HPN-AS1, FXYD5, SNORD12C,
SNORD12B, ZFAS1, SNORD12, DDX27, ZNFX1, STAU1, OSBPL2, SCGB1B2P, WTIP, ZNF875, UBE2V1, PEDS1-UBE2V1, PEDS1, LILRB1, LILRB4, MIR3122, FAM187B, CSE1L, LINC00494, GATA5, ZNF546, PSMC4, ZNF780A, ZNF780B, DTL,
HAMP, USF2, SCGB2B2, SCGB2B3P, SUPT5H, DLL3, TIMM50, EID2B, LOC100129935, EID2, SELENOV, LGALS13, ADRM1, LAMA5, MIR5196, CD22, FFAR1, TRERNA1, MAG, ZNF527, ZNF569, UPK3B, LILRA1, TAF4, SPATA2,
RNF114, LSR, LEUTX, DYRK1B, PLEKHG2, RPS16, ADNP, DPM1, KCNG1, ZMYND8, MOCS3, PTGIS, BCAS4, NCOA3, LINC00904, LOC400685, KCNB1, ZNF599, ZNF181, ZNF30, LGALS14, LGALS16, LGALS17A, CLC, RUNX3,
SLC9A8, MIR645, LAIR2, LILRA2, KIR3DX1, PREX1, ABCB7, HTR1D, ID3, E2F2, CLIC4, RIPOR3, CEBPB, SNAI1, SLC9A1, RPA2, RPL11, ELOA, ELOA-AS1, GALE, LYPLA2, HMGCL, PITHD1, FUCA1, MDS2,
HNRNPR, MIR378F, CNR2, PARD6B, PIGV, ZDHHC18, SFN, B4GALT5, ARID1A, ARFGEF2, SULF2, MIR4530, ZFP36, MED29, PAF1, SAMD4B, PTPN1, LOC100506384, LINC01270, MIR646HG, MIR4684, EPHA8, IL22RA1, IFNLR1, NIPAL3,
RCAN3AS, RCAN3, STPG1, GRHL3, MIR4253, C1QB, C1QC, C1QA, EPHB2, TEX46, LOC284632, MIR3115, KDM1A, LUZP1, GPATCH3, GPN2, CDH26, TCEA3, ASAP3, FAM76A, IFI6, PPP1R8, SCARNA1, STX12, ZNF436-AS1,
ZNF436, PTAFR, RNU11, GMEB1, ALPL, MIR4533, ESPNP, IFNL2, LAIR1, ATP9A, GMFG, LRFN1, LILRA4, SALL4, CDC42EP5, LENG9, SRRM1, LENG8, FCGBP, PHACTR3, PPP1R3D, FAM217B, SYCP2, WNT4, LILRA5,
LILRB2, ZBTB40, NR0B2, SYF2, NFATC2, MIR3194, SIRPA, PDYN, SMPDL3B, FGR, THEMIS2, XKR8, SNORD99, SNORA61, SNHG12, SNORA16A, SNORA44, RAB42, SIRPG, CDH4, TAF12, LOC100289473, DNAJC8, NUDC, KDF1,
RAP1GAP, YTHDF2, SRSF10, PNRC2, IFNL1, HTR2C, RBMXL3, LUZP4, MIR1976, RPS6KA1, LILRA3, LOC100506801, USP48, ECE1, MED18, PHACTR4, STK35, HMGN2, NCR1, NLRP7, MYOM3, LOC200726, MIR3130-1, MDH1B, MIR3130-2,
FASTKD2, CPO, DYTN, MIR4752, FCAR, NCMAP, OPRD1, TTYH1, TRNAU1AP, SNHG3, RCC1, MIR548AC, ATP5IF1, SESN2, TRNP1, TENT5B, TGM6, SNORD119, SNRPB, MIR5702, TMEM200B, AHDC1, TGM3, SRSF4, EPB41,
LINC01433, PRNP, ADRA1D, ZFP64, SLC4A11, ITPA, ZNF285, FAM43B, LINC01141, CAMK2N1, MUL1, PLA2G2F, CPXM1, C20orf141, PCED1A, TMEM239, EBF4, VPS16, PRNT, PRND, PTPRA, EEF1B2, SNORA41, SNORD51, CMKLR2,
ZDBF2, HP1BP3, SH2D5, KIF17, PINK1, DDOST, FLRT3, ADAM23, DHDDS, MIR2355, EYA3, KLF7, LIN28A, ZNF343, MIR1292, NOP56, SNORD86, SNORD57, SNORA51, SNORD110, SNORD56, IDH3B, PTH2R, WDTC1, CDK5R2,
RPL21P28, CHPF, MIR3132, NDUFS1, INO80D, PLA2G2D, SMOX, PLA2G2E, OTUD3, PLA2G2A, RHBDD1, MIR103B2, MIR103A2, ASIC4, PLA2G5, SLC23A2, MATN1-AS1, MATN1, TMC2, SPEF1, CDC25B, RASSF2, CENPB, ADAM33, GFRA4,
ATRN, SIGLEC1, COL4A4, EIF4G3, MIR4776-2, MIR4776-1, RP9, MIR4439, LZTS3, DDRGK1, FASTKD5, UBOX5-AS1, LOC646736, UBOX5, AVP, OXT, MRPS26, GNRH2, LDLRAD2, H3P6, IL13RA2, LRCH2, DNAAF9, PDIK1L, LDLRAP1,
SLC30A2, TRIM63, AP5S1, LOC646471, MTFR1L, SELENON, PAQR7, AUNIP, EXTL1, MAN1C1, VWA5B1, PLA2G2C, UBXN10, CYP20A1, ICOS, CD28, CTLA4, PCNA, PCNA-AS1, TMEM230, LOC643406, LINC00658, LINC00654, LINC01963, MIR3917,
STMN1, NYAP2, PAFAH2, FAM110D, MIR4268, ZNF593, SH3BGRL3, CNKSR1, CATSPER4, CEP85, WNT6, WNT10A, PADI4, CD52, UBXN11, CRYBG2, BARD1, PADI6, MAVS, NDUFAF5, PTPRU, RCC2, CARF, NBPF3, ZNF683,
ABCB6, MACROD2-AS1, DES, GMPPA, SPEG, RNF186, LOC644961, MIR3131, CRYBA2, CFAP65, IHH, LOC100129175, FEV, LINC00608, MIR375, ATG9A, HSPG2, AKR7A2, TMEM198, IRS1, MIR5703, GCSHP3, CDA, ADISSP, MIR4420,
LAPTM5, HSPA12B, SLC4A3, KLHDC7A, LOC100130451, IKZF2, MECR, HTR6, PANK2, NBL1, MACO1, RNF24, BTBD3, TMCO4, RAPH1, ABI2, DNPEP, PROKR2, IGSF21, KCNE4, ACTL8, PADI1, MARCHF4, TMEM169, XRCC5,
CYP27A1, PRKAG3, HAO1, TMX4, ESF1, UBR4, SEL1L2, SLC19A4P, CPLANE2, ARHGEF19, BMP2, CXCR1, CCL20, CNOT9, SLC66A1, SDHB, NHEJ1, SLC23A3, ZFAND2B, RETREG2, CNPPD1, SLC16A14, SP140, EMC1, MICOS10,
MICOS10-NBL1, AKR7A3, MRTO4, LOC100506730, GPCPD1, RESP18, FCN3, SYTL1, CD164L2, MAP3K6, WDFY1, SCG2, TMEM222, MRPL44, AP1S3, SERPINE2, FAM124B, RSRP1, MIR153-1, STK16, DNAJB2, GLB1L, ANKZF1, PTPRN, TUBA4A,
TUBA4B, KIR3DL1, GPR3, FAM204A, MFF, MREG, OBSL1, AGFG1, PECR, PADI2, INHA, STK11IP, RAB11FIP2, MIR4695, ALDH4A1, TAS1R2, NELFCD, CHGB, LRRN4, TRMT6, SLMO2-ATP5E, PRELID3B, TUBB1, ASB17, CTSZ,
ATP5F1E, FERMT1, CRLS1, CASC2, MCM8, SPATA21, MAP2, JAG1, UNC80, ISM1, ISM1-AS1, SPHKAP, IFI44, SHLD1, IFI44L, CDS2, SPTLC3, ALG6, PTGFR, DLEU2L, GCNT7, RTF2, FAM209B, FAM209A, ITGB3BP,
GPBAR1, AAMP, PNKD, ARPC2, AURKA, CASS4, CSTF1, CATIP, TMBIM1, UQCRHL, ARHGEF10L, MIMS2, TTLL4, SMARCAL1, PIKFYVE, SDC3, STK36, RNF25, PLCD4, ZNF142, BCS1L, CPS1-IT1, VWC2L-IT1, NBEAL1, ABCA12,
WDR12, SNORD103C, SNORD103B, SNORD103A, SLC35D1, SLC11A1, VIL1, CTDSP1, MIR26B, USP37, TMEM51-AS1, CXCR2, SLC19A3, MKKS, SNAP25, RNU5D-1, RNU5E-1, PRDM2, PGM1, SP110, MYL1, RPE, PIN1P1, ACADL, KANSL1L,
CUL3, AKR7L, DNER, LANCL1, CTRC, LOC339593, CASP9, HLA-DQB1, CELA2B, CELA2A, EFHD2, LAMP5, IDH1-AS1, IDH1, FOXD3, PDPN, MIR4756, TNP1, LINC00466, ANKRD13C-DT, IL23R, LRRC40, FN1, SCARNA5, SCARNA6,
IL12RB2, ATG16L1, INSL5, DYNLT5, MSH4, SNORD45A, SNORD45C, RABGGTB, SNORD45B, ACADM, C1orf216, CLSPN, MIR1471, COPS7B, NPPC, PDE6D, PTMA, SCP2D1-AS1, SCP2D1, LOC100270804, LINC00652, COL4A3, SP100, NECAP2, SZRD1,
SERBP1, SFPQ, NRP2, LOC400736, LRRC7, NCDN, RIN2, NAA20, KIAA0319L, TASP1, NKAIN1, SLX4IP, NEGR1-IT1, C1orf141, SLC25A34, FBLIM1, TMEM82, PEF1, COL16A1, IGFBP2, RPL37A, LDC1P, PAX7, CXCR2P1, RUFY4,
IGFBP5, CPS1, VWC2L, SNRNP40, ATIC, DNAJB4, BBS9, GIPC2, MIER1, TFAP2C, DNAI4, GNAS, FBXO42, SUMO1P1, DFFA, CORT, CENPS-CORT, CENPS, PID1, ANKEF1, SNAP25-AS1, RPE65, DEPDC1, UPRT, MIR186,
ZRANB2, ZRANB2-AS1, KIR3DL3, LINC00607, DZANK1, LINC00851, MIR3192, MIR3671, MIR101-1, AGMAT, MIR5001, POLR3F, RBBP9, DNAJC16, SGPP2, FBXO36, SEC23B, SMIM26, CCNYL1, MIR4775, FZD5, PLEKHM3, CRYGB, CRYGC, CRYGD,
CRYGA, LOC100507443, USP40, DTD1, ARMC9, MSL3B, HJURP, RAVER2, SAG, KLF8, DGKD, MC3R, B3GNT7, MIR4777, MIR3117, NEU2, ANKRD13C, EPHA2, EIF4E2, LOC100130264, CTH, OVOL2, CAPZB, INPP5D, KAT14,
NGEF, PET117, PSMD1, HTR2B, PRAMEF16, PSMB2, ZCCHC17, AGO4, C2orf72, SPATA3, SPATA3-AS1, TFAP2E, LOC151475, DNAJC6, LRRC38, MGME1, CAB39, LCK, LOC151484, GPR55, SNORD17, SNX5, ZZZ3, UGT1A1, ADGRL4,
LOC100286922, VAMP3, UTS2, ATG4C, PER3, SPP2, KCTD18, ZBTB17, SERINC2, ZMYM4, CRNKL1, SNORC, SPEN, ARL4C, RBP7, FARSB, TARDBP, MASP2, LINC01226, EFCAB7, CIROZ, TINAGL1, HCRTR1, FAM229A, MARCKSL1,
TSSK3, BSDC1, LINC00471, FZD7, ANGPTL3, NUCLEOLIN, NMUR1, SNORD82, SNORA75, SNORD20, PFDN4, PUM1, TRIP12, DAW1, ANGPTL7, MTOR-AS1, UBIAD1, PADI3, NPEPL1, STX16-NPEPL1, STX16, MIR296, MIR298, AK4, SRARP,
GNAS-AS1, TNS1, SUMO1, MIR1262, DIRAS3, MIGA1, WLS, CFAP107, PRAMEF12, MIR4254, USP33, CBLN4, DRAXIN, MAD2L2, FBXO2, FBXO6, DISP3, RAB22A, DDI2, SPEN-AS1, TIGD1, AADACL4, APCDD1L, APCDD1L-DT, METTL21A,
CREB1, DCDC2B, CCDC28B, EIF3I, IQCC, FAM167B, TMEM234, MTMR9LP, FABP3, MIR4632, TXLNA, PRAMEF1, GJB5, GJB4, PIGK, ITM2C, SRSF11, AADACL3, PAK5, IFFO2, MIR4269, AGO1, ST6GALNAC3, ACSL3, BANF2,
MIR34A, RHCE, PRAMEF17, HDAC1, MTOR, SRM, EXOSC10, ZBTB8B, PLOD1, TNFRSF9, MIIP, LEPROT, MFN2, PRKAA2, PARK7, SGO2, PTGER3, GPR157, SLC24A3, PLPP3, MIR548F2, CASZ1, NIF3L1, ORC2, ZNF829,
PRAMEF14, PGD, PRAMEF15, PRAMEF9, KIAA2013, GADD45A, MOGAT1, KPNA6, NMNAT1, EPHA4, DOCK7, USP1, L1TD1, DHRS3, KANK4, ERRFI1, AGTRAP, FUBP1, MTHFR, NEXN, TNFRSF8, NDUFA10, ADGRB2, LOC150935, DMRTA2,
PEX14, DNAJB3P, CYP24A1, UGT1A3, AOX1, GNG12-AS1, GNG12, ZNF217, CSMD2-AS1, MIR4794, HMGB4, FBXO44, SNORD70, C1orf94, FLACC1, CASP8, CHRNG, CHRND, GJA4, GJB3, ECEL1, ALPI, PRSS56, PP14571, MIR149,
VAPB, RNU6-48P, TNFRSF1B, SGIP1, SPATS2L, TEX44, MIR2467, MGC16025, ZMYM1, SLC71A1, TMEM35B, LOC653160, SLC35A3, SASS6, BFSP1, RNF11, C8B, AGL, PRAMEF19, LOC391003, C1orf185, LRRC39, MTERF4, MIR5095, ST6GALNAC5,
SLC2A5, SLC2A7, CLK1, PPIL3, FYB2, UBE4B, GPX7, FNDC5, S100PBP, MFAP2, TMEM39B, OMA1, LZIC, CTNNBIP1, TACSTD2, TMEM201, RBM38, ALS2, TMEM237, LOC100507140, BZW1, AOX2P, CLCN6, MIR4786, HSPB7,
OR6B3, PRR21, OR6B2, PDE4B, COPS9, OTOS, NPPA, NPPA-AS1, NPPB, DUSP28, LOC200772, KIR2DL3, TEKT2, COL8A2, ADPRS, UGT1A9, UGT1A4, UGT1A5, UGT1A6, UGT1A7, UGT1A10, RNPEPL1, CAPN10, GPR35, HES2,
ESPN, MIR4252, CACHD1, EPS15, PMEPA1, PPP1R7, KIZ, MIR4532, ACKR3, CCDC140, EFHD1, SNORD11, SNORD11B, ORC1, PRPF38A, CC2D1B, TRAK2, STRADB, AGO3, GPC1, ZNF345, ANKMY1, FHAD1, GBX2, ZBP1,
PCK1, TSLIG1, CTCFL, KHDRBS1, MYSM1, SPO11, MIR4325, MTRNR2L3, RAE1, ZYG11A, TRMT13, ZFYVE9, ZMYM6, DIRC3, RRBP1, SEPTIN2, DBT, ATP13A2, HSD52, SLC45A1, TTC39A, DSTN, C8A, LHX8, CDKN2C,
ZBTB8A, SPOCD1, CIMIP1, BMP7, CA6, SHISAL2A, OSBPL9, NRDC, CASP10, MIR761, HPCA, TMEM54, NFIA, NOP58, AGXT, MAB21L4, FPGT, PRAMEF11, TENM1, ERICH3, COA7, ZYG11B, CDK15, MPP4, TRABD2B,
MIR4711, CYP2J2, HOOK1, C1orf87, ROR1, DMRTB1, MIR4441, TWIST2, FLJ43879, SNED1, NOL9, PLEKHG5, TAS1R1, UGT1A8, ZBTB48, SLC25A3P1, TNFRSF25, KLHL21, NKX2-4, VPS13D, AQP12B, FAM131C, THAP3, PHF13, CLCNKB,
CYP4A11, TMEM50A, ADGRL2, TRIM62, AK2, ZRANB2-DT, AZIN2, CLCNKA, ANO7, DRC11, PASK, RBBP4, TRPM8, ENTPD6, MIR3605, PPP4R1L, DNAJC11, HDLBP, ZNF790-AS1, CROCCP3, SYNDIG1, ZNF790, ASB18, TUT4, PAX3,
NHSL3, YARS1, SYNC, AGAP1, TRAPPC3, MAP7D1, MAIP1, TYW5, C2orf69, SATB2-AS1, FTCDNL1, JUN, ECHDC2, MIR553, PODN, RTCA, JUN-DT, PRAMEF20, VSX1, LRFN3, STK25, ACSS1, LOC284798, TXNDC12, BTF3L4,
KTI12, DAB1, RAB3B, OTOR, HCST, TYROBP, CFLAR-AS1, NDUFB3, CFLAR, ZNF565, ZNF146, RNF19B, CLSTN1, MGC27382, ASB1, PIK3CD-AS1, CYP4X1, FLJ33581, INSM1, MIR5698, SNRPB2, PALMD, AK5, NKX2-2, SLC1A7,
GGTLC1, XRN2, AQP12A, LOC728752, ELAVL4, FAM117B, CYP4Z2P, SH3BP4, ZSCAN20, CYP4B1, PCSK2

Low copy number (1535):
NCOA2 TTLL6 ZBTB10 ZMYM5 TSLIG3C SPRED3 RASGRP4 GGN FBXO17 MRPS12 PSMD8 SARS2 NFKBIB CCER2 HNRNPL ECH1 RINL SIRT2 FBXO27 LGALS4 WDR87 ZNF781 LOC644554 ZFP30 ZNF607
ZNF540 ZNF571-AS1 ZNF571 ZNF573 ACP7 KCNK6 YIF1B C19orf33 CATSPERG PPP1R14A SPINT2 DPF1 LINC00421 OXR1 LOC286190 LACTB2 FBL ZFP90 XKR9 LGALS7B CAPN12 SYCN NCCRP1 ZNF793 ZNF570
EIF3K IFNL3 ZMYM2 ZNF592 PDXDC2P-NPIPB14P RNU6-52P LGALS7 LYPD2 SLURP1 THEM6 MARCHF11 NRBP2 PUF60 MIR937 SCRIB CCDC166 LINC02878 MIR4664 SACK1H ZNF707 MAPK15 SHARPIN MAF1 CYC1 WDR97
GPAA1 ZNF696 MAFA ZFP41 GLI4 CYP11B1 LY6E CYP11B2 LY6S-AS1 LY6E-DT LY6H EXOSC4 MIR661 GRINA PARP10 SPATC1 OPLAH SCAPER PAK4 MAP4K1 ACTN4 FFAR3 HAS2-AS1 HAS2 SACK1A-AS1
SACK1A MIR4663 TBC1D31 TPTE2 PSPC1 TOP1MT SERTAD1 SERTAD3 HIPK4 PRX PLD3 DSCC1 MTBP LINC00442 TUBA3C ANKRD26P3 SLC52A2 SCX HSF1 DGAT1 MROH1 CATSPERQ FBXL6 BOP1 SCRT1
MIR939 HGH1 MIR1234 CPSF1 SLC39A4 VPS28 GJA3 ZNF34 ZNF251 PPP1R16A LRRC24 LRRC14 C8orf82 RECQL4 SLC33A2 GPT FOXH1 KIFC2 ARC PSCA LOC100288181 LY6K ADGRB1 KATNAL2 CDH1
CDH3 EPPK1 IQANK1 GSDMD NAPRT MROH6 GML PLEC ZNF517 RPL8 GPR20 LINC01300 COL14A1 SMPD3 UTP23 RAD21-AS1 MIR3610 RAD21 DERL1 RYR1 FBXO32 ZHX1 NTAQ1 C8orf76 ZHX1-C8orf76
ZNF16 AGBL2 FNBP4 MPHOSPH8 RHPN1 RHPN1-AS1 TAF2 BLVRB C19orf47 MIA-RAB4B RAB4B-EGLN2 EGLN2 SNRPA RAB4B MIA MRPL13 B9D2 EXOSC5 TMEM91 BCKDHA TGFB1 SHKBP1 OR4A47 CYP2B7P OR4C3
CEACAM8 OR4B1 OR4X1 OR4X2 OR4S1 ADCK5 MIR4471 PABPC1 POP1 SNX31 ACTMAP GPIHBP1 ERICH5 PTPN3 LTBP4 TONSL CBR3-AS1 ADGRG2 NUP160 TIGD5 ZNF428 SRRM5 ZNF576 CADM4 C8orf33
ASAP1-IT1 DENND3 LINC00977 AARD CARHSP1 ANKRD20A9P CASC8 ZNF404 ATAD2 TMED10P1 ZNF252P-AS1 ZNF252P ENY2 EBAG9 TRHR NUDCD1 PTPMT1 KBTBD4 FAM180B NDUFS3 C1QTNF4 MTCH2 GSDMC LINC00051 ASAP1-IT2
SAMD12-AS1 PSG3 PSG8 PCAT1 DEPTOR TRIM49B POU5F1B PYCR3 CCN3 CEACAM21 AXL B3GNT8 CYP2A13 LYPD4 ERICH4 DMRTC2 ARHGEF1 RPS19 CD79A DMAC2 CEACAM4 RABAC1 ATP1A3 CEACAM7 CYP2S1
YWHAZ ZNF706 NACA4P SLEAR TMEM74 AZIN1 MIR548A3 ATP6V1C1 CEACAM1 MIR5680 RRM2B UBR5 KLF10 PCAT19 NUMBL OR4C45 ITPKC MTDH RNF19A COX6C ANKRD46 FBXO43 POLR2K RPL30 SNORA72
COQ8B RIDA ZNF7 ETHE1 LYPD3 ZNF575 PHLDB3 IRGQ PINLYP TRIM51G LOC100507205 SLC45A4 FAM91A1 CT45A1 ROBO2 LRATD2 EEF1D KCNN4 IRGC SMG9 PLAUR OC90 MIR4661 OR4C13 OR4C12
SLC26A7 PTP4A3 PIP4P2 OSR2 EIF3H MIR5194 LAPTM4B CSTPP1 MADD MYBPC3 NR1H3 ACP2 ZNF283 LYPD5 NEURL1B ZNF250 RAPSN PSMC3 CELF1 PKHD1L1 COLEC10 ENPP2 ABRA KLHL38 SPTBN4
MED30 ZFTRAF1 TRMT9B CEACAM5 CEACAM3 GRIK5 HNRNPUL1 CCDC97 ZNF574 CEACAM6 GSK3A CXCL17 ERF ZNF526 KCNS2 APOBEC3B TSPYL5 RBM12B-AS1 RBM12B TMEM67 MTERF3 SPAG1 ACCS C11orf96 HSD17B12
SEC14L1P1 DCSTAMP ARHGAP39 TMEM71 HPYR1 API5 MIR670 MIR129-2 HNRNPKP3 KCNV1 LRRC69 MIR30D MIR30B ZFAT-AS1 SNORD67 MIR5582 LRP4-AS1 KCNK9 CIBAR1 SNTB1 TRIB1 LINC00964 ZNF572 SQLE NECAB1
OTUD6B ARFGAP2 DDB2 PACSIN3 SLC44A5 SLC30A8 RMDN1 ATP6V0D2 CCDC144BP COMMD5 PDP1 MIR378D2 SLC39A13 WASHC5 C8orf88 ZHX2 FAM106A TMEM70 ELOC DEDD2 FLJ39080 MIR2052 DGKH E2F5 RBIS
CA1 CA13 CA3 CA2 RIPK2 ZC3H3 CALB1 TRIM64C STAU2-AS1 JRK MAL2 NIPAL2 LOC100500773 LINC00869 GEM CFAP418 SYBU PLEKHF2 CYP2G1P EMC2 TMEM65 MIR3151 BAALC-AS2 DCAF13 FKTN
ODF1 MIR4323 LOC100505622 RNF139 NDUFB9 TATDN1 LRRCC1 TYW2 UQCRB EXT2 LINC00662 ACCSL MIR875 MIR599 LRP12 TEX101 PRG1 CHTF8 HAS3 CPNE3 TTC17 TNFRSF11B PSKH2 CHRAC1 RPL7
RDH10 LOC100130301 LOC286094 ANXA13 CT45A2 LINC02906 PHKA2-AS1 PHKA2 LINC00861 MOSPD2 FANCB DCAF4L2 CNFN LIPE TMEM145 ZNF408 CKAP5 POU2F2 FOLH1 SLC44A1 FABP5 PMP2 FABP12 FABP4 FABP9
GDAP1 TMEM64 FSD1L UBE2W TRAM1 TRAF6 RAG2 RAG1 CHRM4 DGKZ MIR4688 MDK CREB3L1 WWP1 OR4N4 FER1L6-AS1 ZFHX4-AS1 DECR1 MIR4472-1 LY96 MIR5681A MIR5681B FLJ46284 MIR548AO NBN
OSGIN2 PI15 FSBP NDUFAF6 TP53INP1 INTS8 CCNE2 BAALC-AS1 SLC25A32 SLC10A5 ZFAND1 IMPA1 SNX16 ANGPT1 RGS22 FJX1 MIR3973 ALX4 UTP4 MATN2 ALKBH3 ALKBH3-AS1 KHDRBS3 XRCC1 TERF1
CT45A3 NDRG1 TRIQK RS1 CDKL5 BEND2 SCML1 RBBP7 TXLNG FAM9C GEMIN8 LINC01203 ATXN3L GS1-600G8.3 CIC PAFAH1B3 PRR19 F2 ARHGAP1 LRP4 MIR3160-1 MIR3160-2 HHLA1 LOC646813 CHMP4C
LINC00536 HEY1 ATG13 PEX2 GUSBP15 PEX16 LARGE2 FREY1 MAPK8IP1 CYP2B6 NSMCE2 SLC5A12 LIN7C BBOX1 CCDC34 FIBIN BDNF-AS IL7 HNF4G LINC01298 REXO1L1P LOC390705 CD82 AGO2 CYRIB
DPY19L4 LOC100288748 ESRP1 CYP2F1 MIR3150B MIR3150A BAALC CTHRC1 TANGO6 MIR2053 CSTF3-DT CSTF3 C11orf91 PTDSS1 SDC2 ALOX15 BTF3 UTP15 ANKRA2 TMEM174 FOXD1 MROH5 CD177 TSPY8 TSPY1
TTTY20 FBXO3 DNAAF11 MIR5708 MIR548AX S100G CA5B INE2 ZRSR2 TMSB4X EGFL6 TLR7 TRAPPC2 RAB9A MEGF8 CIBAR1-DT CNGB3 ZNF623 PHF20L1 STMN2 ZNF704 PKIA FAM197Y2 FAM197Y5 HARBI1
CRY2 SLC35C1 ZC2HC1A SYT13 TP53I11 BDNF ELF5 MIR1343 CDH17 TRIM44 EIF3E DDX12P ENC1 GCNT4 HEXB SNHG6 SNORD87 PMCHL2 C8orf44 VCPIP1 EIF3M RCN1 DEPDC7 HIPK3 LINC00294
VXN TMEM171 MIR4804 CPQ PAX6 MYBL1 CAT ALG1L2 MIR4803 APOBEC3A_B SBSPON CCN4 SCML2 RAI2 PPEF1 MIR4768 SYAP1 AP1S2 CA5BP1 BMX GLRA2 TCEANC OFD1 ZSWIM8-AS1 NDST2
MSL3 HCCS FSHB ARL14EP ZCCHC9 AMBRA1 MIR548D1 MIR548AA1 MRPS28 INTS13 RAD54B RPS23 LOC100507384 LINC02716 MSC LOC221122 PTK2 LINC00967 CRH MIR610 TRIM55 MUC15 RSPO2 MAP1B CARTPT
LINC00534 RRS1-DT PRDM14 NAT10 LMO2 FAM151B MTRNR2L2 DHFR ZFHX4 LOC286189 IFTAP CAPRIN1 GFM2 NSA2 ETFRF1 FZD6 COPS5 TCF24 CSPP1 ZFAT PTTG3P CCDC73 PRRG4 CD44 KIAA1549L
TPD52 CRHBP AGGF1 ZBED3 SNORA47 S100Z F2R NCRUPAR TNPO1 RRS1 PTCD2 MRPS27 ADHFE1 PAX6-AS1 IMMP1L DPYS RNU6-16P OTP TRPA1 LOC392232 NHS REPS2 GRPR CLTRN ACE2
ASB11 CAMK2G GDF6 CRISPLD1 KCNA4 AMELX POFUT4 CHCHD1 ZSWIM8 COMMD9 USP32P2 SCARNA18 MIR3977 FGFR1OP2 BHLHE41 KIF18A SSPN ATP6AP1L RASSF8-AS1 MIR4302 LINC02909 MCCC2 IRAG2 GTF2H2B SMA4
EPB41L4B SERF1A SERF1B SMN2 SMN1 JPH1 PPP1R42 SULF1 LGR4 ANKRD34B F2RL2 LINC01299 LOC100132891 CMYA5 CHLSN BHMT BHMT2 DMGDH MIR5003 TENT2 JMY APIP LOC644936 SPZ1 FAM169A
POLK POC5 HMGCR QSER1 SGK3 MCMDC2 TCP11L1 C8orf44-SGK3 FCHO2 SLA WDR41 SLCO5A1 DCDC1 CTPS2 VEGFD PIGA FER ARMC1 BDP1 LINC00251 MMP16 ST3GAL1 LOC401463 BHLHE22 TMEM167A
C12orf71 MED21 TM7SF3 SEC24C ASAP1 GLUD1P3 BMS1P4 ZFPM2 SLC7A13 PHF21A PAMR1 STAU2 PRDM11 ACOT12 DNAJC5B EHF ZFYVE16 MSH3 THBS4 CHST1 DNAI7 ZBED3-AS1 LOC642423 TBCA TTTY22
SCAMP1 RUNX1T1 PTPRJ STK3 MANSC4 MRPS35 REP15 GPM6B MTFR1 BMAL2 PDE7A TSPY4 TSPY3 CYP7B1 RASSF8 KGD4 CDK7 CCDC125 CENPH TAF9 CCNB1 GAS2 CCDC179 FANCF SLC30A5
LINC00102 CD99 CD99P1 LGALS9C RASGRF2 PDHX ZNF280A ZNF280B MTX3 F2RL1 PRMT9 PDHA1 MIR23C EIF1AX RPS6KA3 SCARNA9L MAP7D2 SLC1A2 PTH COPB1 CALCA CALCB MPPED2 PRAME LOC648691
LOC441601 XRCC4 VCX3A STK38L TSPAN18 MARVELD2 RAD17 SAAL1 MRGPRX3 SAA3P LOC494141 LDHA SAA2-SAA4 SAA4 SAA2 SAA1 PDE3B CYP2R1 MRTFA SVIP PTHLH ZBED1 DHRSX SELENOM ASMT
AKAP17A INPP5J ASMTL P2RY8 IL3RA CSF2RA MIR3690 CRLF2 ASMTL-AS1 SLC25A6 HOMER1 ARFGEF1 TMEM184C LOC729609 CNKSR2 PHEX-AS1 KLHL34 CBLL2 YY2 MBTPS2 SMPX MIR4799 MIR548H4 ZNF366 WT1
EXT1 LHFPL2 CKMT2 RASSF10 KLHL42 OR4M2 POM121L1P GGTLC2 PIK3C2A C11orf58 CD59 C8orf34 BTBD10 HAPLN1 SPTY2D1 TMEM86A UEVLD TSG101 MISFA LDHAL6A IGSF22 KCNC1 TPH1 MYOD1 MRGPRX4
EFR3A CD180 TUG1 CXorf58 ZFX-AS1 SUPT20HL2 SUPT20HL1 ZFX EIF2S3 SAT1 METTL15 SLC17A6 ANO5 USH1C KRTAP5-AS1 KRTAP5-4 KRTAP5-1 KRTAP5-2 DUSP8 PRDX4 ANKRD31 SMTN ARX SCARNA23 PLA2G3
GTPBP6 PLCXD1 LINC00685 PPP2R3B ITPR2 LINC01545 RGN JADE3 CCDC91 BCLAF3 SMS PHEX MIR221 MIR222 MIR4770 MIR3928 RNF185 ABTB2 PARVA LINC00958 CKMT2-AS1 PSMA1 RRAS2 SNORA3A RPL27A
SNORA3B TRIM66 AKIP1 FER1L6 DRG1 PIK3IP1 ASB9 PREX2 LIMK2 FAM9A PATZ1 FAM9B OR7E12P ZNF195 TG MRGPRG MRGPRE MRGPRG-AS1 PSG1 OR7E14P NCR3LG1 NUCB2 RHOG PGAP2 SWAP70
LOC440028 LDHC TRPM5 CD81 TSSC4 TSPAN32 ASCL2 C11orf21 KCNQ1DN GTF2H1 MIR4686 KRTAP5-5 TH INS PSG10P DDX53 KLHL15 APOO PTCHD1 CTSD IFITM10 HTATIP2 PRMT3 LOC100506082 KRTAP5-3
CHRNA10 HPS5 NUP98 ART1 DBX1 CRSP8P RP2 RIC3 SAMD12 ZNF674-AS1 ZNF674 CERT1 GFUS WT1-AS VCX3B BMAL1 CYB5R2 RBMXL2 ZNF214 OR10A2 OR10A4 OR2D2 OR2D3 MIR4687 OR10A6
NLRP10 TRPS1 LOC100288814 ANO3 TSSC2 SMIM15 PSG6 PSG7 PRR5L COL22A1 RPS13 EDIL3 AP3B1 OR52I2 OR52I1 OR51E2 TRIM68 OR51D1 OR52K1 TRIM21 SBF2-AS1 MTRNR2L8 MIR4485 ADM OR52B4
RRM1 OR51F1 IGF2 INS-IGF2 MIR483 IGF2-AS FAM99B KRTAP5-6 LOC100289650 ISL1 LOC642366 PPP4R3C MAGEB6 PSG11 GRID1 EIF3F GAPT PLK2 MRGPRX2 LOC439994 KRAS ART5 NLRP14 ARHGEF28 OR51E1
SHOX MIR4486 MIR4694 LOC100126784 TNNT3 NAV2-AS5 MIR4298 PHLDA2 NAP1L4 CARS1 SNORA54 CDKN1C SLC67A1-AS SLC67A1 ELP4 H2AP SYT8 TNNI2 LSP1 CHST7 SPI1 LDLRAD3 TASL STK33 CCKBR
OVCH2 OR5P3 SMPD1 APBB1 CAVIN3 CNGA4 OR10A3 WEE1 OR6A2 OR2AG1 ARSH OR10A5 SSBP2 TOLLIP-DT MUC2 TOLLIP LOC100505718 SOX6 MUC6 MRPL17 GVINP1 OR52K2 ZBED5-AS1 SNORD97 EIF4G2
ZBED5 RNF141 OR52M1 LYVE1 KCNQ1OT1 SERGEF LY6D OR51T1 OR51F2 OR52R1 FAM99A OR51S1 OR51G2 OR51G1 PSG2 DCAF8L1 MAGEB10 VENTXP1 MAGEB18 ZDHHC13 MIR4299 POLA1 SERINC5 DYNLT3 XK
CYBB KRABD4 PARP8 PPFIBP1 TLR8-AS1 TLR8 TUB FAM47B ZNF143 LOC644656 OR2AG2 C11orf42 FHIP1B OR52W1 TRIM3 RRP8 TIMM10B ILK ARFIP2 OR52B2 OR56A1 OR56A4 LOC389906 DKK3 ARSL
ARSD MUC5B DCHS1 TPP1 TAF10 CSNK2A3 C11orf40 TRIM6 TRIM6-TRIM34 OR52N2 SIGIRR PKP3 OR52E6 TRIM5 TRIM34 CTR9 MTSS1 MAGEB2 MAGEB3 MAGEB1 MAGEB4 NDP PELO FTHL17 BRSK2
CEND1 PIDD1 SLC25A22 RPLP2 POLR2L SNORA52 TSPAN4 GK TAB3 LOC171391 CHID1 GATD1 MRPL23 CSRP3 E2F8 AP2A2 EPS8L2 FAM47C STK10 SLC9A7 LMO1 RPGR CYP2A7 FUNDC1 SPON1
BRWD3 OR52E4 HRAS RASSF7 LRRC56 LMNTD2 OR56A3 OR56A5 FAR1 IPO7 SNORA23 MAGEB16 MIR651 HPX OR56B4 LINC01546 MXRA5 GPR143 ESM1 GZMA GZMK NDUFS4 FST IRAG1-AS1 MIR548D2
MIR548AA2 SIPA1L3 OR51I1 OR51B4 OR52B6 OR51B6 OR51B2 OR51M1 MCIDAS CCNO MIR449C MIR449B MIR449A GPX8 UBQLN3 UBQLNL OR52H1 OR52N4 OR52D1 OR56B1 DHX29 RNF138P1 PDK3 DCAF8L2 PPP1R2C
NLRP6 SLC6A5 TSNARE1 ACOT9 DENND5A CD151 CRACR2B PNPLA2 NAV2-AS4 ITGA2 MID1IP1 PRRG1 OTC ACOT7 DIPK2B RNH1 PGGHG IFITM5 PDE8B VPS13B MIR210 MIR210HG NR0B1 LOC143666 SCT
IRF7 CDHR5 PTPN5 USP47 OR52L1 ANOS1 TMEM47 INSC HSPB3 SNX18 PAG1 GRHL2 PTDSS2 MTREX MIR5687 OR51I2 OR51Q1 CDC20B MIR581 LYNX1 MAOB MAOA NYX MPC1L MED14
ATP6AP2 CXorf38 FAM47A TMEM80 OR52J3 OR52E2 MMP26 OR51L1 LMNTD1 HBB HBBP1 HBD HBE1 OR52A1 OR52A5 AMPD3 SH3KBP1 IFITM2 IFITM3 IFITM1 DRD4 CNBD1 PHRF1 ZSWIM6 CFAP47
PSMD13 PPFIBP2 PLEKHA7 FBXW4P1 DNHD1 ERCC8 CFAP418-AS1 KCNJ11 ANO9 TMTC1 ABCC8 FAM90A1 IL31RA PLPP1 DDX4 DDX3X PSG5 LOC100631378 RALYL LANCL3 ACTBL2 OR51V1 HBG1 DEAF1 OLFML1
VCX2 CES5AP1 ZDHHC8BP ELOVL7 FAM86FP GPR34 ANKRD55 TRIM22 IL6ST GPR82 LOC100132831 PPM1F TALDO1 TOP3B H19 MIR675 MRPL23-AS1 TSPAN7 BET1L RIC8A SIRT3 MAP3K15 DUSP21 GTF2A1L STON1-GTF2A1L
SYT9 DENND2B PRPS2 PRKX RSPH14 GNAZ ANKRD62P1-PARP4P3 ZNF215 MIER3 P2RX6P SLC7A4 SETD9 CIMAP1A TRPC2 LRRC37A2 B4GALNT4 YPEL1 DEPDC1B GPBP1 PART1 TMEM132D MICAL2 MIR301B MIR130B MID1
TMEM41B ARSF LRRC74B SLC38A9 IRAG1 BMS1P20 USP9X MAP3K1 ARHGAP10 VCAN
